Organism: Mus musculus
Source: Gene Ontology annotations
Aspect: molecular function
Evidence codes: IBA biological aspect of ancestor; IDA direct assay; IEA electronic annotation; ISO sequence orthology; ISS sequence or structural similarity; NAS non-traceable author statement

Genes annotated directly (6):
- Alkbh2 (alkB homolog 2, alpha-ketoglutarate-dependent dioxygenase): enables, IEA; ISO
- Bend3 (BEN domain containing 3): enables, ISS; IBA; IEA; ISO
- Bnc1 (basonuclin zinc finger protein 1): enables, ISO
- Bnc2 (basonuclin zinc finger protein 2): enables, IDA PMID:15081112
- Dhx33 (DEAH-box helicase 33): enables, IDA PMID:21930779; IEA; ISO
- Macroh2a1 (macroH2A.1 histone): enables, IEA; ISO

Complexes and other annotated entities (1):
- B-WICH chromatin remodelling complex: enables, NAS PMID:23555303

Further genes annotated to more specific terms (3):
Gtf3c2, Maf1, Mtor

GO term: rDNA binding
Binding to a DNA sequence encoding a ribosomal RNA.
Identifier: GO:0000182
Synonyms: ribosomal DNA binding
Parent terms: is a sequence-specific double-stranded DNA binding
Child terms with annotated genes: 5S rDNA binding (3)
